# Osteoarthritis, Hip

Organism: Homo sapiens
Source: Comparative Toxicogenomics Database

Marker or mechanism genes (18):
- SMAD3 (SMAD family member 3): PMID 30374069
- TNC (tenascin C): PMID 30374069
- HFE (homeostatic iron regulator): PMID 30374069
- MAPT (microtubule associated protein tau): PMID 30664745
- IL11 (interleukin 11): PMID 30374069, 30664745
- RUNX2 (RUNX family transcription factor 2): PMID 30374069
- CRHR1 (corticotropin releasing hormone receptor 1): PMID 30664745
- CHADL (chondroadherin like): PMID 28319091, 30374069
- ITIH1 (inter-alpha-trypsin inhibitor heavy chain 1): PMID 30374069
- HDAC9 (histone deacetylase 9): PMID 30374069
- LMX1B (LIM homeobox transcription factor 1 beta): PMID 30374069
- ASTN2 (astrotactin 2): PMID 30374069
- COL11A1 (collagen type XI alpha 1 chain): PMID 30374069
- LTBP3 (latent transforming growth factor beta binding protein 3): PMID 30374069
- FILIP1 (filamin A interacting protein 1): PMID 30374069
- SMO (smoothened, frizzled class receptor): PMID 30374069
- COMP (cartilage oligomeric matrix protein): PMID 28319091
- DIABLO (diablo IAP-binding mitochondrial protein): PMID 30664745

Identifier: MESH:D015207
